# Wheat Hypersensitivity

Organism: Homo sapiens
Source: DisGeNET, all sources
Class: Disease or Syndrome

Score 0.1 to 0.3 (1):
RBFOX1

Score below 0.1, mostly text-mined (10):
CTAA1, LNPEP, ENPP3, SERPINB6, TLR4, HACD1, CAP1, SORBS1, CCR9, BRD4

UMLS: C0949570
